Organism: Homo sapiens
Source: DSigDB
Evidence: kinase inhibitor profiling, Roche panel

Targets (2):
- CDC7 (cell division cycle 7): Ki 10.0 nM
- CLK4 (CDC like kinase 4): Ki 10.0 nM

Compound: Kinome_294
